Organism: Homo sapiens
Source: Gene Ontology annotations
Aspect: cellular component
Evidence codes: IBA biological aspect of ancestor; IDA direct assay; IEA electronic annotation

Genes annotated directly (7):
- ADGRE2 (adhesion G protein-coupled receptor E2): located in, IDA PMID:17928360
- AMPH (amphiphysin): located in, IDA PMID:22750946
- ARHGAP44 (Rho GTPase activating protein 44): is active in, IBA | located in, IDA PMID:22750946
- DOCK8 (dedicator of cytokinesis 8): located in, IDA (existence overlaps cellular response to chemokine) PMID:28028151
- EPHA2 (EPH receptor A2): located in, IDA PMID:19573808; IDA PMID:20679435
- PTPRK (protein tyrosine phosphatase receptor type K): located in, IDA PMID:15899872
- SCIMP (SLP adaptor and CSK interacting membrane protein): located in, IDA PMID:21930792

Genes annotated directly: located in, IEA (4):
APC, APC2, CDC42, MYO1G

Further genes annotated to more specific terms (178):
ABCA7, ADAM17, ADGRV1, ADORA1, ADORA2A, AIF1, AIF1L, AKAP5, AKT2, ANK1, ANTXR1, APPL2, ARF4, ARHGAP45, ARHGEF2, ARHGEF4, ATF4, ATP2B2, ATP6AP2, BMX, C2CD5, CACNG8, CD44, CDKL5, CFL1,
CHRNA7, CIB1, CLASP2, CLCN2, CLCN3, CLRN2, CNTNAP2, CORO1C, CSPG4, DAGLA, DDN, DIAPH1, DLC1, DPP4, DRD1, EEF1A1, EGFR, EPB41L3, EPB41L5, EPS8, EPS8L1, EPS8L2, EPS8L3, ERBB2, EZR,
FAM107A, FAP, FERMT1, FERMT2, FGD2, FGD5, FGR, GABBR1, GABRA1, GABRA2, GABRA3, GABRA4, GABRA5, GABRA6, GABRE, GABRG1, GABRG2, GABRG3, GPER1, GRIA1, HCN1, HCN2, HIP1R, HPCA, ICAM5,
IFIT5, INPP5K, INSR, ITGA5, ITGAV, ITGB1, ITGB3, JCAD, KANK1, KCNA2, KCNB1, KCNC1, KCNC2, KCNC3, KCNC4, KCNN4, KSR1, LAMP5, LCP1, LRRC4C, MACF1, MAPT, MPP2, MTMR6, MTMR9,
MTSS2, MYO1C, MYO1D, MYO6, NCKAP1, NF2, NME1, OPRD1, PACSIN1, PACSIN2, PAK1, PDE4A, PDE9A, PDPN, PDXP, PIEZO1, PIP5K1A, PIP5K1C, PKHD1L1, PLA2G4F, PLCG1, PLCG2, PLEK, PLEK2, PLEKHA1,
PLEKHO1, PLXND1, PPP1R9B, PSD, PSD2, PSD3, PSD4, PTPRJ, RAB40B, RAC1, RAP2A, RASGRP2, RHOA, RIGI, RIPOR2, ROBO2, RPS3, SGCE, SH2D3C, SH3BGRL3, SH3YL1, SHISA6, SHISA7, SHISA8, SHISA9,
SLC12A5, SLC1A2, SLC39A6, SLC9A5, SNTG1, SPATA13, SPRY2, SPRY4, SPTBN1, SRC, STX4, SYNE2, SYNJ2, TACR3, TESC, THEM4, THY1, TIRAP, TLN1, TPM1, TRPV1, TRPV4, TWF1, UNC5A, USH2A,
VASP, VEZT, WWC1

GO term: leading edge membrane
The portion of the plasma membrane surrounding the leading edge of a motile cell.
Identifier: GO:0031256
Parent terms: is a cellular anatomical structure; part of plasma membrane; part of cell leading edge
Child terms with annotated genes: lamellipodium membrane (24); ruffle membrane (101); neuron projection membrane (67)
